Organism: Homo sapiens
Source: Harmonizome dataset COMPARTMENTS Text-mining Protein Localization Evidence Scores
Set type: cellular component
Association: protein-cellular component associations from automated text-mining of biomedical literature
Measurement: association by text-mining

Genes (7):
- TREX2 (three prime repair exonuclease 2)
- GLE1 (GLE1 RNA export mediator)
- NUP214 (nucleoporin 214)
- TRAF3 (TNF receptor associated factor 3)
- TNFRSF1A (TNF receptor superfamily member 1A)
- STAT1 (signal transducer and activator of transcription 1)
- CD40 (CD40 molecule)

Set: nuclear pore central transport channel
The central substructure of the nuclear pore complex (NPC), through which nucleocytoplasmic transport of RNAs, proteins and small molecules occurs. The central transport channel is filled with FG-nucleoporins, which form a selective barrier and provide a series of binding sites for transporter proteins. Characterized S. cerevisiae FG-nucleoporins include Nup159p, Nup145Np, Nup116p, Nup100p, Nsp1p, Nup57p, Nup49p, Nup42p, Nup53p, Nup59p/Asm4p, Nup60p and Nup1. Characterized vertebrate FG-nucleoporins include Nup214, Nup98, Nup62, Nup54, Nup58/45, NLP1, and Nup153. (Gene Ontology, GO_0044613)
